Organism: Homo sapiens
Source: singleCellBase
Tissue: Vascularized and functional brain organoid

Markers, PMID 32401820 (1):
- TTR (transthyretin)

Cell type: Glia cells, Vascularized and functional brain organoid
Subtypes: Radial glia cells
Papers: Vascularized Human cortical organoids (vOrganoids) model cortical development in vivo
